Organism: Homo sapiens
Source: Harmonizome dataset TISSUES Text-mining Tissue Protein Expression Evidence Scores
Set type: tissue
Association: protein-tissue associations from automated text-mining of biomedical literature
Measurement: association by text-mining

Genes (1642):
CYP1A1 AHR CASP3 APOB TP53 BAX AFP AKT1 ASGR1 ASGR2 LPA CYP2E1 SREBF1 INS NR1I2 HNF1A LDLR APOA1 ALB PPARA NR1H4 NR1I3 STAT3 CYP7A1 IL6
JUN SREBF2 MTTP CASP9 BIRC5 CCND1 ANXA5 HIF1A CASP8 CYP1A2 TAT PPARG FASN INSR HNF4A CDKN1A BCL2L1 GSTA1 TNFSF10 NFIC NFIB NFIA NFIX GSTA2 PPIG
GPC3 TF CYP3A4 UGT1A1 GSTA4 APOE GSTA3 FOXM1 ELANE HAMP CDK2 CYP2B6 MTOR APOA2 SLC10A1 PARP1 NR3C1 IRS1 ARNT TGFB1 APOC3 HMGCR KEAP1 MMP2 NFE2L2
ABCB1 IGFBP1 PCSK9 TNF CDH1 GCLC CRYZ HMOX1 ABCA1 CD81 MMP9 FDFT1 EPO CAT CDK4 XIAP TERT IFNA1 IL1B NQO1 HPR SCARB1 STAT1 RXRA HP
DDIT3 ABCC2 MAPK8 NR0B2 URGCP ESR1 SCD BECN1 UGT1A6 APOA5 APOM HSPA4 SOD2 CCNB1 SIRT1 SP1 MET LGALS4 CPT1A G6PC1 BCL2 CYP1B1 PLG ATF4 USF1
COASY MDM2 IGF1 SERPINA1 SLC35A2 IGF2 PTGS2 SMAD3 GPX1 DECR1 FOS GCLM FOXO1 CYP2C9 AGT UGT1A4 PCNA CETP ZHX2 VEGFA FASLG NR1H3 CDK1 SERPINE1 SMAD4
MAT1A UGT1A9 GPX4 UGT1A5 UGT1A3 CYP4F2 PTEN MAT2A HSP90AA1 DNTT SDHAF2 GSTP1 H3-7 GPX5 H3-3B H3-3A CYP2D6 CDC25A ABCB11 ECH1 TFRC CDKN2A CREB1 SQLE OSM
SAA1 EGFR FN1 ABCC3 GFER JAK2 SLC2A1 HRAS CYP2D7 EIF2AK3 NFKBIA KRAS AIFM1 MMP10 GOT2 TTR ATIC FGF21 IL6R PROM1 SULT1A4 ATP7B HK2 SERPINB1 FOXA2
UGT1A7 SULT1A1 STK11 DGAT2 HDAC9 JAK1 KLF6 H2AX UGT1A10 UGT1A8 GAPDH ODC1 SRC SLC2A2 IGF1R GADD45A CYP2A6 CDC25C HDGF ZBTB7A GSTM2 SMYD3 HTATIP2 F2 CYP27A1
ACOX1 RPS6KB1 XBP1 SULT2A1 SULT1A3 AHSG ABCG2 PON1 GLB1 MYC SOCS3 FTH1 ABCC1 HSPA5 FTL MX1 HDAC1 CP LAMTOR5 MGAT5 SMAD2 DIABLO FURIN USF2 PRDX5
RNASEH2A ATG5 AKR1B1 AKR1C1 ECHS1 CRP SELENOS CEBPB SKP2 FGL1 CAV1 PLAU CDKN1B GSR PTPN11 BCL2L11 SHBG HMGA1 RGN CCL15 ABCG1 PTPA TNFRSF10B POLR2E TXN
ATF3 CEBPD SAA2 HCCAT5 LPL ALDH3A1 IL1A B3GAT2 GOT1 HNF1B PAH SAMD9L CYP2C8 HK1 STAT2 TNFRSF10A GADD45B ACTG1 TSPO GLUL EIF4EBP1 GSK3B SERPINA7 PTPN1 SERPINA5
FTO NFYA MOGS EHHADH GNMT CD44 PSMD10 MLXIPL FOXA1 CDSN ATF6 ATP7A DNMT3B ASNS TOP1 EGR1 CPD ACTB ERN1 VWCE TFR2 SCAP DGAT1 ZNF83 DNAH8
DBP PLTP TOX CES1 ALPP NF1 ALPG HJV GJB1 ALPL MIA2 JUNB NR5A2 MGAT3 CREBBP ETS1 PDIA3 LCAT BACC1 ABCB4 DNMT1 HSP90B1 F9 CHEK1 ARFGEF1
MNT ENGASE CYP8B1 SMAD7 APAF1 IRF1 LIPC IRS2 GCG AMBP HGF CYP4F11 NPY1R AS3MT HPGDS F7 AKR1C4 IL24 INTS3 RASSF1 AKR1C2 YY1 FGF2 PDCD4 SLC22A1
APOBEC3G PROS1 HAVCR1 JUND ATG7 PEG10 HSF1 PPARGC1A IGHV3-30 HSD17B11 MAP2K4 TIGAR ATM UGT2B7 FADD MIR21 C4BPB TIMP1 IDE HPX RHAG NCOA1 DHRS2 HEPN1 PTPRD
KDR PTPN12 CDH2 TFAP2A RPS6 FADS2 GCSH PLIN2 ADH1A BSG DLC1 AR GGT1 SPP1 HMGA2 MAP4 COL18A1 PKM GATA2 ADH1B MAP1LC3B CREB3L3 CYP51A1 RB1 MAPK3
FAM43B SPINK13 SEBOX KAT2B ETS2 BIRC3 SOAT2 HFE FADS1 ICAM1 EIF2S1 CTSD SLC38A2 PLAT ANXA2 RAC3 BIRC2 RAC1 SLCO1B3 SLC5A5 NR2F2 IRF3 GLI1 TYMS PANK3
FGF19 P4HB MAPK14 C1S MAT2B TXNRD1 AURKB HMGB1 RIGI RBMS1 CDK5RAP3 ETV4 FHIP2B CIDEC ACLY HLF HINT2 EPHX1 CA9 FZD7 CBX4 DR1 IFNAR2 CALR ABCC4
ELOVL6 IGFBP3 ALG1L1P TMEM82 C3 ACSL3 OSBPL10 ANXA7 CXADR HDAC3 SULF2 ACO1 CANX NPC1L1 CD36 TFDP2 CLDN1 PGK1 CTSB SOAT1 MT1X ALDH2 TNFRSF1A CPB2 PNPLA3
HMGCS2 STARD7 RUVBL2 FDPS DEPP1 CDC25B CTNNB1 PPARD B4GALT6 BMP6 FOXA3 KLHL35 POR GLT8D2 RBM41 COMMD7 ONECUT1 TRIB3 HLA-A PHB1 SLCO1B1 BHMT CAMKK2 LIN28B KRT8
FOXP2 GJA1 GADD45G ACACA PCBP1 LEP AMFR MGMT MIEN1 MT1E ABCG5 TIMP2 ALAS1 ADH4 DNASE1 CYP2C19 MGAT4A KRT19 CDK6 EDEM1 KRT18 ESR2 GPAM AKR1A1 HDDC2
TMEM203 SETD4 ID1 CRYL1 SULT1E1 MAP2 RARA ASPG ADIPOR1 RELA BNIP1 RARB GGCX GHR TWIST1 ADIPOR2 PPP1R15A ELOVL5 FGG CYP26A1 BNIP3 OAZ3 ARHGEF39 SLC23A1 DHDH
VSIR SCARB2 APOH CARD17P RAF1 HPN SDC2 NR2F1 HNRNPA1 ERGIC2 GABRE HNRNPAB RFX1 MAF MST1 TFAM LIN28A CASP7 ATF5 YBX1 NUCLEOLIN SRM RPL36A COG2 AGPS
PRKDC TGFBR2 RNGTT PCK2 GCK MZF1 CDON CEP104 TMEM98 ENO1 CDO1 LDHA ST6GAL1 CASP6 CYP4F12 PCK1 ALOX5 HSPD1 EBPL MAL2 CIP2A NCOA6 CFI PTPN3 VDR
HSD17B6 G6PD KLRK1 TFPI EZH2 DHFR2 PKLR CASP4 PRKAR1A POLDIP3 MT1A SAA4 ABCD3 GSN SOS1 VASH2 PRDX1 CCNE1 ST6GAL2 CBS ARL16 MIR96 NR2F6 GDF15 ABL2
CXCL8 CYP20A1 CIDEB APOC4 HDAC2 MDK KIF15 PEMT CD80 MIR27B APOA4 HLA-B ADAM10 SERPINC1 CCN2 STAT5B CGGBP1 CASP2 MMD CBR3 GTF2B CDC42 MXRA7 RASSF5 THPO
KLF9 IGKV3-20 CENPA CSN1S1 CISH CTCF C1R ERVW-1 KY GAGE12I IFIT1 BMI1 TMEM50A OTC ORM2 CTF1 MT1G C4BPA TNS1 OGT M6PR GOLPH3 ENDOG PDGFB GPX2
CNN1 NOTCH1 PNPO ISG20 SEC14L2 TFDP1 CABLES2 CDK7 NDUFAF2 GPLD1 ACTR1B UCP2 CTRL CDCA3 IFNA2 MAPT NDRG2 CDC37 ASPH SIRT3 WWOX PAQR3 SGK2 IGF2R SULT1C4
GGH CRTC2 ZNF136 FMO3 SERPINB3 CDH17 MIR130B DIO1 CYP4B1 APCS HNRNPK SMS CAMK1D MAN1B1 HSPA1B IL22 AKR1C3 LTF TYK2 CLIC1 SULT1A2 STMN1 MGAT4B MBTPS1 HIF1AN
SLCO4A1 ANXA9 WNT3A LARP1B CXCR4 NCK1 FKBP8 NCOR1 IFNB1 AKT2 DDB1 PPOX TRIM22 ABCG8 S100A4 CD4 DKK1 RETN ABCB6 NME2 C1QTNF6 F3 DUSP21 SLC49A4 RUNX3
ALDOA IFNL2 H4C13 H4C16 PTCD1 PIP4P1 C19orf48P KLF17 API5 FGF1 HMGCS1 APOC2 IRS4 TNFSF9 TTLL5 PAK1 DLGAP5 PLP2 MTR PLA2G1B MICA TTPA SERPINF2 CES2 SLC27A5
TOP3A AREG JAG1 LIFR MAFG CHP2 NADK2 HDLBP ASS1 EPHX2 SLC25A47 TLR3 BNIPL SGPL1 F12 EPAS1 TUSC1 SRPRB FGFR4 APOBEC3C FUOM MED9 MAP3K2 SLC35B1 ENTPD2
MMP7 GDF2 ENTREP3 RAC2 CABP2 SFMBT1 PNPLA2 SPG21 SULF1 F8 SERPINA6 CCN1 ISOC2 SQSTM1 CDC6 SLC39A14 CHMP2A INSIG1 GPX3 MIR221 PDZD4 VHL GC CNTF ADAM17
GTF2H1 TXNIP FADS3 CRIPTO RACK1 CD34 LGALS1 MT2A NR1D2 HMBS SDF2L1 CCNE2 IRF9 SOX4 RPS12 NR1D1 PEBP1 CSF2 IARS1 STX8 SERPINA11 HINT3 LECT2 RASL10B TXNRD2
H4C3 H4C2 H4C1 H4C6 H4C5 H4C4 H4C12 H4C11 H4C9 H4C8 H4C15 H4C14 SARS1 EPCAM MMP1 HLCS PTPRH FUT8 RNASEL REL KLF10 NPM1 PFKFB3 ACSL5 EIF4E
TOP2A KIFC1 CLTC ATR EDEM3 ISG15 FBXO17 ZSCAN1 RORA ALDH16A1 THRSP THRA COX5A EPHA6 RCHY1 TLR2 MT1M CFAP20 UBD CD86 GALT MAP2K3 GATA4 TAP1 SRCAP
HBE1 PRKN LRRC1 FCHO1 TM7SF2 UBXN8 COLGALT1 SPRY2 MIRLET7C OAZ1 GABRQ CCNC TAGLN HSPA8 MMP11 CYP2J2 MVP PLK1 MGST1 IL4 MTDH TPGS2 PPIA AGO2 PHLDB2
MICB TIMP3 TCF7L2 E2F1 RBP4 MBD2 UHRF2 ZNF689 TGFBR1 SPDYA CXCL10 ITIH4 BIRC7 DNAJB1 THAP11 HPSE COPS5 HSD17B8 PSMC6 HSPA1A ELAVL1 SGK1 RAB37 NKX2-8 IL2
NAT10 ALDH1B1 SHCBP1 NDUFV1-DT VNN3P SERPINB9 TUBB1 MIR192 BOP1 THRB PPP1R13L EXD2 NOX3 MT1F EGLN3 CIAO3 MVK MIR185 CROT PNMT MIR146A SPINK1 LMAN1 BAK1 RSU1
ACSS1 ADH7 PALM2AKAP2 NNMT XRCC6 ILF3 AXL ALDH1A1 PLGLB1 MIR222 PDS5B ARF1 TOP2B DRAM1 CYB5A C8A ATP2C1 NKX6-2 LPIN1 LEPR DBI MAD2L2 PTCH1 TSPO2 DICER1
E2F8 MMP3 LIPE ANGPTL4 SLC1A5 SLCO2B1 FGFR2 MYBL2 NME1-NME2 GRB2 POLR1E CYP4A11 FLT1 CCL13 PRMT1 PIGK LRRC24 MRPS7 GSK3A FOXO4 FOXH1 PDLIM5 DLK1 FGFR1 OPN3
APOBEC3B OCLN ZEB2 HSPA9 DRG2 DDIT4 EEF1A2 BTG3 CSK BOLA2 BOLA2B DPP4 FAM110C CDK14 DCXR ADAM9 SLC25A10 PI3 TYRO3 EGLN1 IFNL3 NAT1 ASB4 FUT6 TRIM6
SDC1 CALM3 CALCOCO2 CALM2 FUT2 PROX1 CALM1 UGDH PBK BACH1 CDKN3 CD83 GAGE1 ITGB8 DPYD NOX4 ABHD2 MAGEA3 TICAM2 LOC102724852 GSS HADHA SLC33A1 TLR4 ALDOB
EEF1A1 NANOG SMARCA2 PXN TAGLN2 SCP2 DKK4 ACADVL AK6 CCND3 CKS1B PLOD2 NR2C2 TUBA1A MECOM RPL36AL SOD3 NDRG1 PROC AXIN1 ZCRB1 E2F4 EIF4A1 ACSL4 LRBA
CCNA2 MIR223 STAT6 IFI16 GALNT2 FUT7 ATG4D CYP2W1 HBA1 ICAM3 GAB1 CSRP1 AKR1B10 TM6SF2 TRIM41 LRATD1 LOX PLA2G2A SIAH1 CHKA ACSL1 ZNF674 ENTR1 TMEM192 SPTLC3
SLC5A6 HAAO CYP2F1 DROSHA RAB40C RASAL1 LARS2 E2F3 IFNGR1 HNRNPA2B1 UGCG APOC1 NRAS ITIH2 CSE1L IFNAR1 CLVS1 MYB ITGB4 COX4I1 CPE HBA2 IDO1 CASP10 PML
C4A PAICS MCL1 PGAM1 ATP1A1 XPC TRAF3 KLHL12 LCN2 PCSK6 MYD88 CUL3 PPM1D DDX21 DMGDH ANXA1 CCR1 PTTG1 TAF1A CCL2 PDCL CITED2 LSR PCBP2 DHFR
NFE2 DNM2 BCAP31 SLC51A SAT1 CNNM3 SLC38A4 GUSB SLC25A5 SERPINA3 GPT TCIM CXCL17 COMT MIR17 GJB2 RARS1 IFI27 OPN5 UGT2B17 GPD2 HDAC4 VPS37A CHD1L ASB8
SRY IMP3 AMER1 ANGPT2 GSTA5 ERCC1 ADK MSRA USP22 GMEB2 THY1 CLU PIAS1 PDGFA ATG12 OXSM ADRA1B ITGB1 CSPG5 SELENOK ITGA2 NDUFA6 RPS15A PITPNC1 UFL1
TLE5 STARD13 OAZ2 GSTM1 FHIT OSBPL2 PHB2 SNORA29 TNRC6B HLA-C DCK GZMB TAPBP SLCO1C1 TRADD CCNF PGRMC1 DHCR24 PFKM CTH PFKFB2 MIR9-1HG DLD ACAA1 TM4SF5
TALDO1 HSPB1 MAPK9 PSMA4 EIF5A CCNG1 H2AC20 ERBB3 ALAS2 H2AC18 H2AC19 ICMT SLC35B3 ATP5F1B PPWD1 UBE2G1 ALDH3A2 MIR145 GSTK1 PFKFB4 BIN1 S100A6 ENPP2 MAP3K11 PINX1
ARB2A DAXX ATP8B1 BID MIR184 ORM1 SOX17 IFT88 BMF SPHK1 TJP1 WNT3 ZNF224 MAP4K4 LGALS7 PRDX3 EEF1A1P6 APOF MMP14 BMP4 C1QBP CPA6 LARP1 PSG5 CEACAM1
CTTN FITM2 PARK7 LASP1 OTUD7B RAB23 VLDLR PTS PCCA VMP1 ATP2C2 ABT1 SERPIND1 GRAMD4 FECH RNASE1 ZBTB14 EN2 ZNF410 CLDN7 IGDCC4 WEE1 CYP3A7 TAX1BP1 MED25
DENND2D CDKN1C SLC31A1 CEL MIR93 SLC16A1 ASB9 CIAO2B ERBB2 CMTM8 STK24 NOP56 INSIG2 SMPD3 SERINC5 ASCC3 NFE2L3 GSTM3 GET4 IL18 NAMPT CYLD IRF6 ACOT8 POLE2
PLPP5 HIC1 SYK ROBO3 ZFTRAF1 SEC23A ROBO1 AKTIP WNT8B GMEB1 SATB1 PGD PAIP1 SLC25A3 NUDT10 VPS4A TPX2 GALK1 CYP3A43 COL8A1 CYGB P3H1 PKN1 TTC34 MLC1
PTPRN2 ZEB1 BORA CASS4 BHLHE40 NDC1 RAB5A DDR2 CHD3 MAOA DNAJC1 PAX8 NMS PFKFB1 MAP3K5 CCNI MIR191 TRIM71 IFNA5 KRT9 ESRRG QSOX1 AADACL3 CMTM5 TUFM
GLIPR2 ERP29 CDC42EP5 CDIPT CST6 MCC IGFBP4 TMPRSS4 TERF1 ADRM1 BCKDHB DCD WNT5B DEAF1 DACH1 ILK LCN8 LRP5 PTPRK RPS13 ASL TRIM47 OR2AG1 MAVS SLC13A5
SLC7A4 LGALS8 MACC1 OGN ALDH1A3 SLC27A3 PTER WNT7B CAD SCN2A DIRAS3 ZNF276 GYG2 MAOB ARL6IP5 SIN3B EIF4G3 RIN3 IFITM3 ITIH3 BDP1 ARNT2 C1RL ALDH18A1 PTPRR
GOLM1 LRP6 PDHB LATS2 ITGA5 ALAD MAGEA1 DLEC1 FGR IL20RB ASAH1 SSH1 NAIP FRK USP18 OR10A4 HTR2A BTC F13B MAGED1 EZR KIR2DL4 ZC3H13 SMPD1 PIN1
CLDN10 HSD11B1 MUC15 TSN SELENOF ARAF CMPK2 SIL1 MADD IL20RA PKN2 PLCG1 NEK6 CXCL3 TCP10L PDCL2 CTNNBIP1 RERG CRH WNT5A OGDH ADPRH ABHD5 BCAT2 MOGAT1
TFB1M FCGR3A KCNK2 ANK1 WIPF2 DTX1 LIG4 GMDS LRPPRC DSC3 SLC7A5 DYRK2 GALE SUCLG1 RRM2 IDH3B TSHR NBPF1 SLC51B MAN2A1 UCK1 UCKL1 TFB2M NOVA2 BBC3
PCYT2 LZTS1 PF4V1 IL22RA1 CDH13 AOX1 KRT15 HNMT GNAI1 BMP2K UCK2 STIP1 XPO4 PAX5 IGHG2 CYP4A22 GGT2P GJA5 FDX1 SERPINA9 AMD1 FXYD5 SPINT2 EIF6 ABCD2
B4GALT1 PRIM1 GUK1 GNGT1 NKD1 ACOX3 LMCD1 PLAC8 PSCA PLEKHN1 BLVRB LPIN2 SLC30A1 PSME2 NDUFA13 ARG2 PAOX ADH6 RAB6B RREB1 RASA1 ADAMDEC1 IFI6 GJC1 MCF2
ADAM15 SHOX2 PANX3 RDX AP2M1 CDKN2D DEXI FGF4 USH2A GPR176 NKRF ACKR5 SNX16 MAST4 FABP1 NUAK1 ERLIN2 SULT1B1 ANXA3 XRN2 TNFAIP2 NFATC2IP RSF1 MSN ZDHHC3
UGP2 IKBKE OSBPL9 SALL3 RPIA PRSS21 G3BP1 ELL3 ALG11 AFF4 NME4 NME3 IGF2BP1 ZBP1 ARHGEF6 RAD23B NMRK2

Set: hepatoma cell line
